Organism: Homo sapiens
Source: miEAA, miRWalk GO mature

microRNAs (32):
- hsa-miR-210-3p
- hsa-miR-522-3p
- hsa-miR-331-3p
- hsa-miR-193b-3p
- hsa-miR-93-5p
- hsa-miR-30e-3p
- hsa-miR-30c-5p
- hsa-miR-324-3p
- hsa-miR-106b-3p
- hsa-miR-589-5p
- hsa-miR-196b-3p
- hsa-miR-342-5p
- hsa-miR-24-3p
- hsa-miR-423-3p
- hsa-miR-181c-5p
- hsa-miR-559
- hsa-miR-506-3p
- hsa-miR-624-3p
- hsa-miR-21-5p
- hsa-miR-182-5p
- hsa-miR-124-3p
- hsa-miR-299-3p
- hsa-miR-615-3p
- hsa-miR-16-5p
- hsa-miR-203a-3p
- hsa-miR-620
- hsa-miR-15b-5p
- hsa-miR-30a-5p
- hsa-miR-935
- hsa-miR-106b-5p
- hsa-miR-1270
- hsa-miR-100-5p

microRNA set: GO0051536 iron sulfur cluster binding
